Organism: Caenorhabditis elegans
Source: WormEnrichr library GO Biological Process 2018
Set type: genes annotated to a Gene Ontology biological process

Genes (18):
- apa-2 (AP-2 complex subunit alpha)
- apb-1 (AP complex subunit beta)
- aps-2 (AP complex subunit sigma)
- chc-1 (putative clathrin heavy chain 1)
- clic-1 (Clathrin light chain)
- dab-1 (PID domain-containing protein)
- dnj-25 (J domain-containing protein)
- dpy-23 (AP-2 complex subunit mu)
- dyn-1 (Dynamin)
- fcho-1 (FCH domain only protein 2)
- ppt-1 (Palmitoyl-protein thioesterase 1)
- rab-11.1 (Ras-related protein rab-11.1)
- rab-5 (small monomeric GTPase)
- rabs-5 (FYVE-type domain-containing protein)
- rme-8 (J domain-containing protein)
- unc-11 (Phosphatidylinositol-binding clathrin assembly protein unc-11)
- unc-57 (Endophilin-A homolog)
- vps-45 (Vacuolar protein sorting-associated protein 45)

Gene list: receptor-mediated endocytosis (GO:0006898)
